ZNF500 (zinc finger protein 500)
Homo sapiens, ChEA3 tissue library, endocrine glands

Content: genes co-expressed with the factor in samples of this tissue

Co-expressed genes (300):
STOML1 PPIAL4G NALCN FBXW12 AC013262.1 ITGAD RP11-77I22.4 ISLR2 HEATR5B WNT2B VWA5B1 PLA2G4E TRMT2B CFAP206 WFDC8 MIDEAS IRAK1BP1 FOXP2 KIAA1210 CATSPERB RGS12 RP11-603K19.1 ATP8B5P C1orf146 KHDC1
EIF4BP2 AC005740.3 PAEP NPHS2 NCF4 AC005077.7 RPL31P50 RPL12P26 RP11-510I6.2 HCN1 PLPPR4 ING2 RP11-465I4.3 RPL12P7 GPATCH11 FAM27E3 ACSM2B ACOXL SRARP TTLL9 MKNK1 ADAM3A RPL10P3 RPL7P9 POLR1D
CLSPN CEP112 DDX50P1 PRR7 MALRD1 NPM3 FFAR2 ARFRP1 TMEM138 EIF3EP2 RPP21 NR2E1 CIBAR1P2 NAGK ZNF876P SLIRP-OT1 GSG1 UGT1A1 GPR82 SLC8B1 KLF8 FANCC FAM227B AC136289.1 TECRP1
FAR2P3 ZC3H12D CTC-479C5.12 NTAN1 PLAC9 PCDHGA5 SLC68A1 BST1 TRIM39 FAM86DP GALNTL5 SLC9A4 PLPPR2 NOL9 CDH7 ZNF253 AACS ZNF8 SPECC1L-ADORA2A LRWD1 GNG7 ZNF260 C12orf43 TMEM119 MS4A7
RP11-169L17.3 IQANK1 SHISA9 GP2 DTD2 RP11-646D13.1 PPIAP11 TJP1 IGFLR1 MARCKSL1P2 CSF3R BARX2 ZNF268 NR1I3 GCSH CFAP107 KCNAB3 WDR59 HACE1 NME6 PARP11 AARS2 PDSS2 GCSHP5 HELB
CDYL HSD17B7 FARSB CCL15 PARPBP TNNT2 RPP14 BCORP1 TTC34 LZTS2 LRRIQ1 LILRA6 ATP5MJ PACS2 MNS1 KCNE3 CYP4F62P P2RX5-TAX1BP3 CNTLN KLHDC8B RHOXF2 BRD4 BRIP1 CD27 SLC36A3
INPP5E SULT1C5P CREG2 SPATA32 ANKS3 PPP1R27 RPL34P27 CIART PDZD7 SLC44A5 AGAP14P C20orf144 FCN1 AC009237.8 RPL12P1 ZNF540 ZBTB37 CLVS1 TYW2 RPL34P31 LIN28B RPH3A MICB TECR RP11-805L22.2
CMBL TBC1D31 ADAM22 ZNF66 ZNF880 KLHL6 LETM2 HERC2P9 LHX9 TTLL7 RP11-153I24.5 MTMR10 CORO2A BCAS1 SAYSD1 SHANK2 ACTR10 AGMO APBA2 RP4-569D19.5 TENT4B FABP7 SLC35F1 RP11-846F4.6 CFAP299
UPK1B RP11-546B8.1 RPL12P27 AJUBA TMEM52B PNLIPRP1 SCNM1 EIF2AK2 SLC16A12 FAM3A HECW2 RPL7AP26 RPL36P18 AC007679.1 RPL3P5 MOB1B POU5F2 ZNF157 SPDYE12 LRRC19 NDUFA10 QPCTL EXPH5 HNRNPA1P26 INPP4B
RNASEK-C17orf49 TOR1A DNAH17 PINLYP MTHFD1P1 PXYLP1 FASTKD1 ATP1B2 RPSAP11 HAX1 DFFA AC005722.4 THA1P PABPC1L2A CFC1 C2orf78 RP11-361M4.1 IGLV3-15 RP11-455B2.9 CFC1B FUNDC2P2 NLRP2B ZNF576 AL354828.1 ARLN
NUP43 CARD19 MINAR2 RERG SPRN TANGO2 KCNJ6 THAP9 HYPK ADRA1D RP11-354K4.1 RP11-621K7.1 DCLRE1C SERBP1P5 SLC60A1 INSYN1 GS1-184P14.2 RGMA SPDYE11 HVCN1 PCDHGA3 GUSBP5 POLR3C SNTG2 SAG
CEACAM22P GPR137C NUDT7 RP11-288E14.2 LRAT SRGAP3 BPI RP11-267J23.4 RP11-234B24.6 CENPBD2P RPL7P8 COG1 ZNF724 CCDC60 HMGB1P10 DHRS4L1 RP11-500M8.7 SCAI TRPM1 OR5BK1P NIPAL1 AOC1 ZDHHC19 PPARGC1B ZNF212
